# receptor localization to synapse

Organism: Homo sapiens
Source: Gene Ontology annotations
Aspect: biological process
Evidence codes: IBA biological aspect of ancestor; IEA electronic annotation; ISS sequence or structural similarity

Any process in which a receptor is transported to, and/or maintained at the synapse, the junction between a nerve fiber of one neuron and another neuron or muscle fiber or glial cell.

Genes annotated directly (7):
- DLG1 (discs large MAGUK scaffold protein 1): involved in, IBA
- DLG2 (discs large MAGUK scaffold protein 2): involved in, IBA
- DLG3 (discs large MAGUK scaffold protein 3): involved in, IBA
- DLG4 (discs large MAGUK scaffold protein 4): involved in, ISS; IBA
- NLGN1 (neuroligin 1): involved in, ISS
- NRXN1 (neurexin 1): involved in, ISS
- RELN (reelin): involved in, ISS (occurs in hippocampal neuron); IEA

Further genes annotated to more specific terms (43):
ANKS1B C1QL2 C1QL3 CACNG2 CACNG3 CACNG4 CACNG5 CACNG7 CACNG8 CNIH3 ERBB2 ERBB4 EXOC4 GIT1 GPHN GRIP1 GRIP2 KIF17 KIF3B KIF5A KIF5B KIF5C KIFAP3 KIFC2 LGI1
LHFPL4 LRRC7 MKLN1 NETO1 NETO2 NPTX1 NSG1 RAB11A RAB4A RAB8A RAPSN SACM1L SCRIB SHISA6 SLC12A5 STX3 VPS35 VWC2

Identifier: GO:0097120
Synonyms: receptor localisation to synapse
Parent terms: is a localization
Child terms with annotated genes: neurotransmitter receptor transport postsynaptic membrane to endosome (2); neurotransmitter receptor transport to postsynaptic membrane (11); postsynaptic neurotransmitter receptor diffusion trapping (8); anterograde dendritic transport of neurotransmitter receptor complex (7); neurotransmitter receptor localization to postsynaptic specialization membrane (20); anterograde axonal transport of neurotransmitter receptor complex (1); regulation of synaptic plasticity by receptor localization to synapse (1)
